Organism: Caenorhabditis elegans
Source: WormEnrichr library GO Biological Process 2018
Set type: genes annotated to a Gene Ontology biological process

Genes (14):
- capg-1 (Condensin complex subunit capg-1)
- coh-3 (Rad21/Rec8-like protein C-terminal eukaryotic domain-containing protein)
- coh-4 (Rad21/Rec8-like protein C-terminal eukaryotic domain-containing protein)
- cul-2 (Cullin-2)
- cyb-3 (G2/mitotic-specific cyclin-B3)
- dpy-26 (Condensin complex subunit dpy-26)
- dpy-28 (Condensin complex subunit 1)
- elc-1 (Elongin-C)
- evl-14 (Cnd1 domain-containing protein)
- rbx-1 (RING-box protein 1)
- rec-8 (Meiotic recombination protein rec-8)
- scc-3 (Cohesin subunit scc-3)
- tim-1 (Protein timeless homolog)
- zyg-11 (Early embryogenesis protein zyg-11)

Gene set: meiotic sister chromatid segregation (GO:0045144)
